# PD119495

Organism: Homo sapiens
Source: Probes & Drugs

Targets (4):
- JAK1 (Janus kinase 1): biochemical pActivity 6.21
- JAK2 (Janus kinase 2): biochemical pActivity 6.11
- JAK3 (Janus kinase 3): biochemical pActivity 6.92
- TYK2 (tyrosine kinase 2): biochemical pActivity 5.46
